Organism: Mus musculus
Source: miEAA, NPInter mature

microRNAs (9):
mmu-miR-494-3p, mmu-miR-7b-5p, mmu-miR-339-3p, mmu-miR-743b-3p, mmu-miR-218-1-3p, mmu-miR-743a-3p, mmu-miR-7a-1-3p, mmu-miR-1933-3p, mmu-miR-1197-3p

microRNA set: Pphln1
